Organism: Aspergillus nidulans FGSC A4
Source: Gene Ontology annotations
Aspect: molecular function
Evidence codes: IBA biological aspect of ancestor; IEA electronic annotation

Genes annotated directly: enables, IBA; IEA (4):
ANIA_00868 ANIA_08933 ANIA_10738 ANIA_11027

Genes annotated directly: enables, IBA (5):
ANIA_01834, ANIA_03599, ANIA_07356, ANIA_08220, ANIA_10552

Further genes annotated to more specific terms (1):
- ANIA_06844 (mitochondrial 37S ribosomal mS47 domain-containing protein)

GO term: fatty acyl-CoA hydrolase activity
Catalysis of the reaction: a fatty acyl-CoA + H2O = a fatty acid + CoA + H+.
Identifier: GO:0047617
Synonyms: acyl-CoA thioesterase activity; acyl-CoA thiolesterase activity
Parent terms: is a acyl-CoA hydrolase activity
Child terms with annotated genes: short-chain fatty acyl-CoA hydrolase activity (1)
